Organism: Homo sapiens
Source: Rat Genome Database disease ontology annotations
Evidence codes: IAGP association of genotype and phenotype

Genes annotated directly (2):
- CHD7 (chromodomain helicase DNA binding protein 7): IAGP from ClinVar; IAGP from OMIM; IAGP from ClinVar PMID:16155193; 15 more
- SEMA3E (semaphorin 3E): IAGP from ClinVar PMID:25741868

Disease: hypogonadotropic hypogonadism 5 with or without anosmia
A hypogonadotropic hypogonadism that is characterized by autosomal dominant inheritance and has material basis in heterozygous mutation in the CHD7 gene on chromosome 8q12.
Identifier: DOID:0090084
Synonyms: HH5
Parent terms: is a autosomal dominant disease; is a hypogonadotropic hypogonadism
